Organism: Homo sapiens
Source: HGNC gene groups

Members (2):
- MIR208A
- MIR208B

Gene group: MicroRNA MIR208 family (MIR208)
References: PMID:19696117.
Identifier: HGNC group 1725
Parent terms: subgroup of MicroRNAs (MIR)
